# Vesicle-mediated transport

Organism: Homo sapiens
Source: miEAA, miRPathDB Reactome mature

microRNAs (52):
- hsa-let-7e-3p
- hsa-miR-1-3p
- hsa-miR-103a-3p
- hsa-miR-105-5p
- hsa-miR-106b-5p
- hsa-miR-124-3p
- hsa-miR-1296-5p
- hsa-miR-130a-3p
- hsa-miR-130b-3p
- hsa-miR-132-5p
- hsa-miR-148a-3p
- hsa-miR-149-5p
- hsa-miR-152-3p
- hsa-miR-155-5p
- hsa-miR-15a-5p
- hsa-miR-15b-5p
- hsa-miR-16-5p
- hsa-miR-17-5p
- hsa-miR-186-5p
- hsa-miR-193b-3p
- hsa-miR-195-5p
- hsa-miR-19a-3p
- hsa-miR-200c-5p
- hsa-miR-20a-5p
- hsa-miR-20b-5p
- hsa-miR-299-5p
- hsa-miR-30a-5p
- hsa-miR-30c-5p
- hsa-miR-324-3p
- hsa-miR-34a-5p
- hsa-miR-3663-3p
- hsa-miR-382-3p
- hsa-miR-432-5p
- hsa-miR-451a
- hsa-miR-4524a-5p
- hsa-miR-4524b-5p
- hsa-miR-4690-5p
- hsa-miR-503-5p
- hsa-miR-519d-3p
- hsa-miR-550a-3p
- hsa-miR-569
- hsa-miR-597-3p
- hsa-miR-648
- hsa-miR-6716-5p
- hsa-miR-6724-5p
- hsa-miR-6773-5p
- hsa-miR-6853-3p
- hsa-miR-8053
- hsa-miR-92a-3p
- hsa-miR-93-5p
- hsa-miR-99a-3p
- hsa-miR-99b-3p
